# RP11-381K20.2

Organism: Homo sapiens
Source: miEAA, NPInter mature

microRNAs (3):
hsa-miR-106a-3p, hsa-miR-205-5p, hsa-miR-212-5p
